Organism: Homo sapiens
Source: ChEA3 tissue library, colon
Content: genes co-expressed with the factor in samples of this tissue

Co-expressed genes (300):
MYLK3, RP11-307A17.2, SLC35E3, SAG, ZNF26, SHISA9, TMEM192, CCDC122, RPS6KA5, ZNF793, ZNF382, SLC36A2, ZNF383, MTO1, CFAP74, WDR31, FAM228B, WDPCP, PGBD4, ZNF850, CFAP97D1, SSTR2, ZBTB8A, CA5A, TRIM72,
INTU, FAM227A, TTC7B, CYP4F8, FAM221A, ZSCAN30, ZNF506, ZNF426, HNRNPA1P54, TSPAN10, ZNF445, TCF23, CACNA1A, ATXN3, FTO, HELB, RP11-169L17.3, ASB3, ZNF891, ZNF527, WTIP, ZNF554, HTN1, USP8, CRX,
RP5-1000K24.2, CLN5, KYNU, NANOG, AC110926.4, NPFFR1, ACBD7, TRIM73, KLRD1, CYB5R5, CEACAM22P, TMEM212, ZNF8, METTL21A, ZNF726, ADAM32, RP11-586D19.1, SCD5, LRRC57, CTD-2521M24.4, KIAA1328, GABPB2, MORN3, ZNF665, RP11-624J6.2,
MCF2L2, NEDD4, KCNG4, ADAMTSL3, AP1M1, C5AR2, PKD1L2, ZNF713, CYP1A2, FAM241A, AS3MT, CACNG8, ZNF347, ZNF431, P2RX5-TAX1BP3, SEC14L6, ZNF774, ZNF562, CCDC144A, DMC1, CTC-539A10.7, ZNF766, RILPL1, RIPPLY3, KCNB1,
RNF115, CFAP251, ORAI2, OLA1P3, TCTN1, CCDC125, C2orf81, NKAP, SLC27A5, KIF6, SLC19A4P, ZNF101, AP4S1, C15orf40, DENND2C, SVOP, RAD51D, YWHAQP5, SLC7A14, PLA2G2C, TMEM45A, CYP3A43, AGO3, FAM153CP, KIR3DX1,
FRK, NME7, MIPOL1, MLANA, PCDHA4, AL354828.1, RPAP2, MTRFR, RHD, ORC4, KCNJ6, CNKSR3, TMEM78, CHST12, KIAA2012, HTN3, ODF2L, LDHAL6CP, OPA3, CYSLTR1, CFAP92, SFXN2, OR7D2, CA5B, ADGRD2,
TRMT9B, LAMB4, RP11-58E21.1, GALR1, PLEKHD1, MORC4, DNAL1, ZNF70, ZNF791, YIPF4, TOGARAM2, RP11-77H9.1, LIN28A, FGF13, MAB21L3, TAF8, CFAP107, TNFRSF9, FAM221B, SLC4A8, CIMIP5, RBM22P2, STAC2, SRD5A1, PARP15,
ZKSCAN3, AC017081.1, AC017081.3, FLG2, ARL10, GRAMD4P3, BEND2, TERB1, DRC8, CSMD3, RP11-570L14.1, TMEM116, FRRS1L, CA6, PRND, ZNF670-ZNF695, DNAAF1, CCDC30, CCL16, ZFP42, AC005176.2, HINFP, ZNF716, PCSK5, LYRM4,
ZNF667, ZNF419, ZFP14, ASB18, TMEM213, RNFT2, XPNPEP3, CFAP69, OPRM1, C8orf34, RP11-111M22.2, AACS, WHAMMP3, FAM74A4, PPP5D1P, RP11-231P20.2, RP4-701O16.5, EYS, RILPL2, SCAND2P, CCDC38, RP11-74M13.4, HNRNPA1P40, VWA5B1, ASTN2,
GFOD2, XRCC2, CYP46A1, RP11-124D2.7, FBXO48, MYCBPAP, TMC2, AP006285.1, AP006285.2, ZNF843, CNR2, CFAP221, EFCAB6, MGAT4C, ZNF829, TCAF2, GOLGA6L22, CATSPERG, TRUB2, GEMIN6, ZNF765, CRPPA, PPIAL4G, AC111200.2, PLEKHA5,
KCNA7, RP11-354K4.1, LCLAT1, GLB1L3, LRCH3, STK33, FAM186A, SLC1A6, PAAF1, CHRNB4, HAP1, ZNF583, SLC26A8, EFCAB12, C2orf92, AC109486.1, ZNF225, RP5-859M6.1, BSND, ZDHHC15, SLFN12L, AP002962.1, RP11-483G21.3, ACOXL, SV2B,
ZNF99, FUT8, ATP6V0A2, PCDHGA6, ZYG11A, CSPG4P12, RP1L1, UNC13C, ZC3H11D, MPV17L, SCLY, PXMP4, C12orf76, GTF2IP7, POU5F2, CTB-167G5.6, ZNF37BP, TPTE2P2, CFLAR, RP11-809N15.3, AF111168.1, SPTLC3, UNC80, TRIM41, CTD-2554C21.2

Transcription factor: ZBTB8B (zinc finger and BTB domain containing 8B)
